innervation
Macaca mulatta, Gene Ontology annotations

The process in which a nerve invades a tissue and makes functional synaptic connection within the tissue.

Identifier: GO:0060384
Parent terms: is a multicellular organismal process; part of nerve development
Child terms with annotated genes: axonogenesis involved in innervation (6); synapse assembly involved in innervation (1)
Aspect: biological process
Evidence codes: IEA electronic annotation; ISS sequence or structural similarity

Genes annotated directly (1):
- SULF1 (sulfatase 1): involved in, ISS; IEA

Genes annotated directly: involved in, IEA (6):
- SULF2 (sulfatase 2)
- GABRB3 (gamma-aminobutyric acid type A receptor subunit beta3)
- PRKCG (protein kinase C gamma)
- ISL1 (ISL LIM homeobox 1)
- GABRB2 (gamma-aminobutyric acid type A receptor subunit beta2)
- GABRA5 (gamma-aminobutyric acid type A receptor subunit alpha5)

Further genes annotated to more specific terms (7):
- ECE1 (endothelin converting enzyme 1)
- EDN1 (endothelin 1)
- EDNRA (endothelin receptor type A)
- FBXO45 (F-box protein 45)
- NPR2 (natriuretic peptide receptor 2)
- NPTX1 (neuronal pentraxin 1)
- NTRK1 (neurotrophic receptor tyrosine kinase 1)
